Gene set: COL14A1
Species: Homo sapiens
Database: Enrichr library BioPlex 2017
Set type: proteins that physically interact with the named protein or belong to its complex
Resource: http://bioplex.hms.harvard.edu/

Genes (25):
- C1QTNF9 (C1q and TNF related 9)
- CNPY3 (canopy FGF signaling regulator 3)
- HLA-DQB2 (major histocompatibility complex, class II, DQ beta 2)
- NECTIN3 (nectin cell adhesion molecule 3)
- MMP2 (matrix metallopeptidase 2)
- IL12A (interleukin 12A)
- GIP (gastric inhibitory polypeptide)
- INSL5 (insulin like 5)
- FGL1 (fibrinogen like 1)
- OS9 (OS9 endoplasmic reticulum lectin)
- SCGB2A2 (secretoglobin family 2A member 2)
- C1QTNF2 (C1q and TNF related 2)
- C1QL4 (complement C1q like 4)
- GCNT2 (glucosaminyl (N-acetyl) transferase 2 (I blood group))
- PLOD1 (procollagen-lysine,2-oxoglutarate 5-dioxygenase 1)
- LYZL2 (lysozyme like 2)
- RNASE13 (ribonuclease A family member 13 (inactive))
- SCGB1D2 (secretoglobin family 1D member 2)
- COL8A2 (collagen type VIII alpha 2 chain)
- DEFA1 (defensin alpha 1)
- PSG1 (pregnancy specific beta-1-glycoprotein 1)
- MMP9 (matrix metallopeptidase 9)
- SIL1 (SIL1 nucleotide exchange factor)
- COL20A1 (collagen type XX alpha 1 chain)
- PRELP (proline and arginine rich end leucine rich repeat protein)
